MW Enzyme Metabolite Associations
Organism: Homo sapiens
Source: Harmonizome
Biomolecular interactions between metabolites and proteins curated from experimental studies

## Lactosylceramide
Genes: ARSA, B4GALT5, B4GALT6, GAL3ST1, GLB1

## Cytidine
A pyrimidine nucleoside in which cytosine is attached to ribofuranose via a beta-N(1)-glycosidic bond. (Chemical Entities of Biological Interest Ontology, CHEBI_17562)
Genes: CDA, NT5C1B-RDH14, UCK1, UCK2, UCKL1

## N1-Methyl-4-pyridone-3-carboxamide
Genes: AOX1

## Pyridoxal
Genes: AOX1, PDXK, PDXP

## 2-Amino-3-carboxymuconic acid semialdehyde
Genes: ACMSD, HAAO

## Acetyl-N-formyl-5-methoxykynurenamine
Genes: IDO1, IDO2

## Phosphatidylglycerol
Genes: CRLS1, LCLAT1, LPCAT1, LPCAT2, LPGAT1, MBOAT2

## 3-Phospho-D-glyceroyl dihydrogen phosphate
Genes: ACYP1, BPGM, GAPDH, GAPDHS, PGK1, PGM2L1

## Sedoheptulose 7-phosphate
Genes: DDR2, TALDO1

## Lysine
Genes: AASS, BTD, CARNS1, KARS1

## Formyl-5-hydroxykynurenamine
A hydroxykynurenamine that is 5-hydroxykynurenamine with the hydrogen on the aryl amine replaced by a formyl group. (Chemical Entities of Biological Interest Ontology, CHEBI_28736)
Genes: IDO1, IDO2

## Urea
A carbonyl group with two C-bound amine groups. (Chemical Entities of Biological Interest Ontology, CHEBI_16199)
Genes: AGMAT, ARG1, ARG2

## L-2-Aminoadipate 6-semialdehyde
Genes: AASS, ALDH7A1

## 4a-Carbinolamine tetrahydrobiopterin
Genes: PAH, PCBD1, QDPR, TDO2, TH, TPH1

## Glyoxylic acid
A 2-oxo monocarboxylic acid that is acetic acid bearing an oxo group at the alpha carbon atom. (Chemical Entities of Biological Interest Ontology, CHEBI_16891)
Genes: AGXT, AGXT2, AOC1, GRHPR, HAO1

## PGG2
Genes: PTGS1, PTGS2

## 12S-HpETE
Genes: ALOX12

## Asparagine
Genes: ASNS, ASRGL1, NARS1, NARS2

## DOPA
Genes: DDC, TH, TYR

## 1-Acyl-sn-glycero-3-phosphoglycerol
Genes: LCLAT1, LPCAT1, LPCAT2, LPGAT1, MBOAT2

## 5-Methyltetrahydrofolate
A group of heterocyclic compounds based on the 5-methyl-5,6,7,8-tetrahydropteroic acid skeleton conjugated with one or more L-glutamic acid or L-glutamate units. (Chemical Entities of Biological Interest Ontology, CHEBI_20612)
Genes: METTL6, MTHFR, MTR

## Sucrose
Sucrose is a disaccharide formed by glucose and fructose units joined by an acetal oxygen bridge from hemiacetal of glucose to the hemiketal of the fructose. (Chemical Entities of Biological Interest Ontology, CHEBI_17992)
Genes: GAA, GLA, MGAM, SI

## Phosphocreatine
Genes: CHKB, CKM, CKMT1A, CKMT1B, CKMT2

## N1-Methyl-2-pyridone-5-carboxamide
Genes: AOX1

## 3alpha-Hydroxy-5alpha-pregnan-20-one
Genes: AKR1C1, AKR1C2, AKR1C3

## CMP-N-glycoloylneuraminate
Genes: CMAS

## Cysteamine
Genes: ADO, VNN1

## Inosine
A purine nucleoside in which hypoxanthine is attached to ribofuranose via a beta-N(9)-glycosidic bond. (Chemical Entities of Biological Interest Ontology, CHEBI_17596)
Genes: ADA, NT5C1B-RDH14, PNP

## 20S-Hydroxy-5alpha-pregnan-3-one
Genes: AKR1C1, AKR1C2, AKR1C3

## Thiocysteine
Genes: CTH, KYAT1, KYAT3

